positive regulation of skeletal muscle tissue growth
Macaca mulatta, Gene Ontology annotations

Any process that activates, maintains or increases the rate of skeletal muscle growth.

Identifier: GO:0048633
Synonyms: up regulation of skeletal muscle growth; up-regulation of skeletal muscle growth; upregulation of skeletal muscle growth
Parent terms: is a regulation of skeletal muscle tissue growth; is a positive regulation of developmental growth; is a positive regulation of skeletal muscle tissue development
Regulates: positively regulates skeletal muscle tissue growth
Aspect: biological process
Evidence codes: IEA electronic annotation

Genes annotated directly (3):
- ACTN3 (actinin alpha 3): involved in, IEA
- IGF2 (insulin like growth factor 2): involved in, IEA
- DLL1 (delta like canonical Notch ligand 1): involved in, IEA
